Structure: oviduct isthmus
Species: Mus musculus
Database: Alliance of Genome Resources curated wild-type expression
Identifier: EMAPA:38148
Parent terms: part of oviduct
Aspect: anatomical structure

Genes expressed here (6):
- Penk (preproenkephalin): (TS28, RNA in situ) PMID:24855103
- Pdyn (prodynorphin): (TS28, RNA in situ) PMID:24855103
- Pcsk1 (proprotein convertase subtilisin/kexin type 1): (TS28, RNA in situ) PMID:24855103
- Mme (membrane metallo endopeptidase): (TS28, RNA in situ) PMID:24855103
- Pomc (pro-opiomelanocortin-alpha): (TS28, immunohistochemistry) PMID:24855103
- Ric8a (RIC8 guanine nucleotide exchange factor A): (TS28, immunohistochemistry) PMID:26062014
